Organism: Homo sapiens
Source: GenCC gene-disease validity submissions

Genes (3):
- ERCC6 (ERCC excision repair 6, chromatin remodeling factor): supportive (autosomal recessive, Orphanet) PMID:15486090
- ERCC8 (ERCC excision repair 8, CSA ubiquitin ligase complex subunit): supportive (autosomal recessive, Orphanet) PMID:19329487
- UVSSA (UV stimulated scaffold protein A): supportive (autosomal recessive, Orphanet) PMID:22466610 PMID:22466611

Disease: UV-sensitive syndrome
Identifier: MONDO:0015797
